Disease: Ehlers-Danlos syndrome, musculocontractural type 2
Species: Homo sapiens
Database: GenCC gene-disease validity submissions
Identifier: MONDO:0014236

Genes (1):
- DSE (dermatan sulfate epimerase): moderate (autosomal recessive, Ambry Genetics); definitive (autosomal recessive, ClinGen) PMID:19687302 PMID:23704329; strong (autosomal recessive, Genomics England PanelApp); strong (autosomal recessive, Labcorp Genetics (formerly Invitae)) PMID:23704329 PMID:25186462; 2 more
